Disease: Motor Disorders
Species: Homo sapiens
Database: DisGeNET, all sources
UMLS: C0221163
Class: Disease or Syndrome

Score 0.3 or more (1):
- ZEB2 (zinc finger E-box binding homeobox 2)

Score below 0.1, mostly text-mined (24):
SNCA, ADCY5, ATP1A3, BCHE, CACNA1A, CASP3, CD4, CHAT, COL4A1, NQO1, DLG4, DRD3, NOVA1, PAM, SLC2A1, SLC16A2, APLN, VAPB, LRIT1, REM1, ATL1, THAP1, SHCBP1, MIR107
